Organism: Homo sapiens
Source: TransmiR v3, literature

Activated microRNAs (2):
- hsa-mir-24-1: PMID 19285018
- hsa-mir-31: PMID 19285018

Transcription factor: BMP2 (bone morphogenetic protein 2)
